Gene group: MicroRNA MIR132/212 family
Species: Homo sapiens
Database: HGNC gene groups
Description: References: PMID:23011132.
Identifier: HGNC group 1714
Parent terms: subgroup of MicroRNAs (MIR)

Members (2):
- MIR132 (microRNA 132)
- MIR212 (microRNA 212)
